# Abnormal Locomotor Activation (MP:0003313)

Organism: Mus musculus
Source: Enrichr library KOMP2 Mouse Phenotypes 2022
Set type: genes associated with a phenotype
Resource: https://www.mousephenotype.org/

Genes (22):
- Aste1 (asteroid homolog 1)
- Cap2 (cyclase associated actin cytoskeleton regulatory protein 2)
- Chd7 (chromodomain helicase DNA binding protein 7)
- Drg2 (developmentally regulated GTP binding protein 2)
- Elmod1 (ELMO/CED-12 domain containing 1)
- Fbxo11 (F-box protein 11)
- Grhl3 (grainyhead like transcription factor 3)
- H6pd (hexose-6-phosphate dehydrogenase (glucose 1-dehydrogenase))
- Hmx3 (H6 homeobox 3)
- Lcmt1 (leucine carboxyl methyltransferase 1)
- Limk2 (LIM domain kinase 2)
- Mecom (MDS1 and EVI1 complex locus)
- Mindy1 (MINDY lysine 48 deubiquitinase 1)
- Myo7a (myosin VIIA)
- Nipsnap1 (nipsnap homolog 1)
- Nlgn3 (neuroligin 3)
- Nr1d2 (nuclear receptor subfamily 1, group D, member 2)
- Phykpl (5-phosphohydroxy-L-lysine phospholyase)
- Septin8 (septin 8)
- Tnr (tenascin R)
- Trpc3 (transient receptor potential cation channel, subfamily C, member 3)
- Vnn1 (vanin 1)
